# nucleotide-sugar biosynthetic process

Organism: Bos taurus
Source: Gene Ontology annotations
Aspect: biological process
Evidence codes: IEA electronic annotation

The chemical reactions and pathways resulting in the formation of nucleotide-sugars, any nucleotide-carbohydrate in which the distal phosphoric residue of a nucleoside 5'-diphosphate is in glycosidic linkage with a monosaccharide or monosaccharide derivative.

Genes annotated directly (1):
- GFUS (GDP-L-fucose synthase): involved in, IEA

Further genes annotated to more specific terms (19):
- CMAS (cytidine monophosphate N-acetylneuraminic acid synthetase)
- FCSK (fucose kinase)
- FPGT (fucose-1-phosphate guanylyltransferase)
- GFPT1 (glutamine--fructose-6-phosphate transaminase 1)
- GFPT2 (glutamine-fructose-6-phosphate transaminase 2)
- GMDS (GDP-mannose 4,6-dehydratase)
- GMPPA (GDP-mannose pyrophosphorylase A)
- GMPPB (GDP-mannose pyrophosphorylase B)
- GNPDA1 (glucosamine-6-phosphate deaminase 1)
- GNPDA2 (glucosamine-6-phosphate deaminase 2)
- GNPNAT1 (glucosamine-phosphate N-acetyltransferase 1)
- LOC782057 (phosphomannomutase 2-like)
- MPI (mannose phosphate isomerase)
- PGM3 (phosphoglucomutase 3)
- PMM1 (phosphomannomutase 1)
- PMM2 (phosphomannomutase 2)
- UAP1 (UDP-N-acetylglucosamine pyrophosphorylase 1)
- UGDH (UDP-glucose 6-dehydrogenase)
- UXS1 (UDP-glucuronate decarboxylase 1)

Identifier: GO:0009226
Synonyms: nucleotide-sugar anabolism; nucleotide-sugar biosynthesis; nucleotide-sugar formation; nucleotide-sugar synthesis
Parent terms: is a nucleotide-sugar metabolic process; is a carbohydrate derivative biosynthetic process; is a nucleoside phosphate biosynthetic process
Child terms with annotated genes: UDP-N-acetylglucosamine biosynthetic process (7); CMP-N-acetylneuraminate biosynthetic process (1); UDP-glucuronate biosynthetic process (1); GDP-mannose biosynthetic process (6); UDP-D-xylose biosynthetic process (1); GDP-L-fucose biosynthetic process (4)
